Organism: Rattus norvegicus
Source: Alliance of Genome Resources disease annotations
Evidence codes: IEA electronic annotation

Associated genes (8):
- Myh6 (myosin heavy chain 6): implicated via orthology, IEA based on Mhc (Dme)
- Myh15 (myosin, heavy chain 15): implicated via orthology, IEA based on Mhc (Dme)
- Myh2 (myosin heavy chain 2): implicated via orthology, IEA based on MYH2 (Hsa)
- Myh7b (myosin heavy chain 7B): implicated via orthology, IEA based on Mhc (Dme)
- Myh13 (myosin heavy chain 13): implicated via orthology, IEA based on Mhc (Dme)
- Myh4 (myosin heavy chain 4): implicated via orthology, IEA based on Mhc (Dme)
- Myh7 (myosin heavy chain 7): implicated via orthology, IEA based on Mhc (Dme)
- Myh3 (myosin heavy chain 3): implicated via orthology, IEA based on Mhc (Dme)

Disease: congenital myopathy 6
A congenital myopathy that is characterized by childhood onset of congenital joint contractures, external ophthalmoplegia, and proximal muscle weakness, and that has material basis in heterozygous, compound heterozygous, or homozygous mutation in the gene encoding myosin heavy chain IIa ( (MYHC2A or MYH2) on chromosome 17p13.
Identifier: DOID:0080719
Synonyms: CMYO6; CMYP6; congenital myopathy 6 with ophthalmoplegia; hereditary inclusion body myopathy-joint contractures-ophthalmoplegia syndrome; IBM3; inclusion body myopathy 3
Parent terms: is a autosomal dominant disease; is a autosomal recessive disease; is a congenital myopathy; is a inclusion body myositis; is a ophthalmoplegia; is a Contracture
